# 786-O

Organism: Homo sapiens
Source: Enrichr library DepMap CRISPR GeneDependency CellLines 2023
Set type: genes whose CRISPR knockout reduces the fitness of a cancer cell line
Resource: https://depmap.org/

Genes (391):
AGAP9, DPH2, KNTC1, LUC7L2, NGLY1, CTNNB1, TRIM61, H3-4, RAB10, ICE2, TM9SF3, UBA5, KAT7, TUBB4B, NACA2, BCL10, CWC25, UTP14A, STAMBP, ARMC5, TNFSF10, MRPL23, SPTLC2, TIAL1, ZNF593,
HNF1B, C1D, C19orf25, MELK, TRIM43, SLC3A2, HSD17B10, SLC2A1, DNLZ, WDR73, CSH2, ESCO2, LGALS9, KRTAP10-9, MEN1, AHCYL1, CDC25B, CAMLG, CTNND1, BRD2, C3orf38, SIGLEC11, UFSP2, TSPYL5, CTAGE9,
IMPDH1, OR2T2, RICTOR, IER3IP1, YIPF3, AIP, KCTD10, POLE4, BAP1, RHBDF1, EMC6, TMEM41B, KDM8, OST4, UBE2V1, THAP7, NFE2L3, RFWD3, ASH2L, ARNT, ZDHHC11, RGP1, CEPT1, AARS2, RNASEH2C,
AKR7A3, EIF5AL1, CERT1, CHTF8, HNRNPA1L2, HNRNPA2B1, ANKRD49, GOLGA8R, BLTP2, GGNBP2, SOWAHC, GPI, MZT2A, MRPS25, USP32, SURF4, UFC1, NOSIP, PRORP, C17orf58, ZNF511, DSCC1, VPS26A, ZNF622, OR4C46,
AASDHPPT, RNF31, EAF1, PMM2, PYM1, SLC25A10, XRCC2, CYP2A13, FANCI, TSC22D2, DET1, HNRNPUL2, NAF1, PAX8, TAF5L, COASY, MKRN1, LARS2, AQP7, MED19, ALG8, TENT4B, DERL2, RPL41, SEC62,
LRRC37A3, DUXA, SLC25A26, RPRD1B, STAG2, RAB5C, DPM1, RNF168, ZFAND5, ARHGAP11A, GMNN, UBE2G2, RAB6A, SAR1A, SEPSECS, CHCHD5, RRAGC, CEP131, RNASEH2A, CCDC137, KIFC1, WASHC2C, UBE2O, SLC33A1, UFM1,
VKORC1L1, PIGH, PPP6C, CITED4, KRTAP5-1, SEPTIN9, DOCK7, SPG21, GLRX3, RPIA, TMEM167A, INTS14, MALL, METTL1, LRRC37A2, YTHDF2, ATP6V0A2, RTRAF, TRAPPC2L, CCNC, HNRNPA1, KATNB1, AIFM1, PDCL, TSEN34,
ZNF638, RSAD1, POLR1G, PARS2, ALG12, VPS52, UNC50, RHPN1, CRYGD, CDK6, RAB18, BRAT1, CNOT9, VCL, MRPS15, CHTF18, EMC1, PTPN20, RABIF, MRPL12, RCC1L, MIB1, CAND1, POLQ, EFR3A,
UFL1, TCERG1, PTBP1, NDE1, SLC1A5, ACACA, PRKCI, PKN2, DPM3, CA5A, PRAMEF18, CTNNA1, PMVK, MMGT1, KRTAP5-3, FASN, SLC7A1, PARD3, TMEM147, AKTIP, TIPARP, ODR4, MRE11, TXNDC17, HEATR3,
PNKP, ARL8B, CXCL2, ZBTB7A, VPS39, USP17L13, GTF3C6, TRAPPC13, VPS54, CCDC12, HEATR6, TIPRL, NCKAP1, KDSR, DOLPP1, AMY2A, LRRC37B, CDH2, TXNRD1, POTEH, GET4, ADSS2, KLF16, PSTK, ZDHHC18,
KIAA2013, NCOA4, SEC23IP, COG7, QRSL1, ARID4B, MXRA7, TRMT10C, SLC7A5, ARHGEF5, VEZT, MEAF6, CNIH4, FERMT2, MCMBP, DPH1, GPATCH1, MED7, IKBKG, STEAP3, MIOS, MPDU1, RAB1A, KLF7, MBTPS2,
DAXX, SCYL1, ENO1, FAF2, SMIM3, RMND5A, MANF, GOLGA8N, PLG, GLMN, CARD10, GPAT2, SNRNP48, DDRGK1, ADAT3, CTC1, SLC6A8, CAD, GSDMA, ATP5MG, VOPP1, DOLK, LENG8, PI4KB, COG6,
PARD6B, HSD17B12, RRAGA, VPS36, KRT33A, SEC23A, EMC4, PFAS, RAB7A, COXFA4, TAF1D, SLC25A28, SEPHS2, INTS13, ZNF236, TRMT61A, RIPK3, PTTG1, EEFSEC, TWNK, SLC20A1, TNPO1, MIF4GD, STARD7, ITGAV,
GOLGA6B, ZC3H13, TEN1, SOCS3, DPM2, SPTSSA, RPP25L, UQCR11, CMIP, COG4, WWTR1, PAK4, FCHO2, TGFBRAP1, MRPS18B, MRPL51, CHUK, TEFM, TYRO3, SLC4A7, MRPL17, STN1, ZNF273, ATG9A, PTK2,
ZNF506, SLC39A9, LLPH, COG2, RELA, TPRKB, CDC42SE1, VPS16, KIF18B, FOXK1, LAMTOR1, C8orf33, C18ORF21, NUTM2A, GJA3, INPP5K, POLE3, FOSL1, GET1, AQP12B, HAPLN2, FARS2, ADAT2, POC1A, MBTD1,
KLF6, ATXN10, MDM2, RARS2, LAMTOR4, PGM3, EPAS1, TMCO6, DPY30, CEP43, LAGE3, TM7SF2, GNB2, CYB5B, AKIRIN1, HSF1
